Organism: Homo sapiens
Source: MSigDB 2026.2.Hs, Human Phenotype Ontology

Members (131):
CREBBP, FGFR2, MMP2, GLI2, CDT1, UBB, RIC1, ZBTB20, PITX2, TP63, PYCR2, KDM5C, GPC4, ATP6V1E1, ARHGEF38, BMP2, TWIST2, RIPK4, KCNJ5, WRAP53, PAX3, EDNRA, FLNB, ADAMTS10, STAMBP,
USB1, POLR1D, PRKAR1A, VPS13B, FAT4, FGFR3, RTL1, SMCHD1, GMNN, CTC1, EP300, KIFBP, ORC1, ALX1, IL11RA, ZDHHC9, ACD, PIK3CA, IRF6, COL2A1, CDC6, ARHGAP29, LBR, TERT, PDGFRA,
ALX3, UBE3A, MSX1, POLR1B, FGFR1, TUBGCP2, PDGFRB, GJA1, RUNX2, PTEN, NEK1, CHSY1, RPS6KA3, SRCAP, TRMT1, SF3B2, PRKACA, ARSL, UPF3B, SLC12A6, COBLL1, NHP2, B3GLCT, NPM1, CDH1,
GORAB, EDA, NOP10, AMOTL1, ORC6, TINF2, ORC4, DKC1, CBFB, PORCN, SF3B4, SCARF2, GRHL3, SEC23A, MED12, PQBP1, TCOF1, MAFB, POLR1A, TWIST1, COL11A1, CTSK, MEG3, RAB3GAP2, NECTIN1,
BGN, DCHS1, SETD2, CDH11, KCNJ2, FOXC1, SON, PARN, TMCO1, FBN1, DLK1, RTEL1, POLR1C, EFTUD2, BMP4, DONSON, IFIH1, TERC, TYMS, DLX4, LTBP3, SMOC1, DLG1, RAB23, PDE4D,
SKI, SMAD4, CDC45, FGD1, FOXP2, SLC25A24

Set: HP_HYPOPLASIA_OF_THE_MAXILLA
Hypoplasia of the maxilla. Abnormally small dimension of the Maxilla. Usually creating a malocclusion or malalignment between the upper and lower teeth or resulting in a deficient amount of projection of the base of the nose and lower midface region. [https://orcid.org/0000-0002-0736-9199]
Exact source: HP:0000327
